Gene list: cacna1g
Organism: Homo sapiens
Source: Harmonizome dataset GeneRIF Biological Term Annotations
Set type: biological term
Association: gene-biological term associations from literature-supported statements describing functions of genes
Measurement: association by literature curation
calcium channel, voltage-dependent, T type, alpha 1G subunit. Voltage-sensitive calcium channels mediate the entry of calcium ions into excitable cells, and are also involved in a variety of calcium-dependent processes, including muscle contraction, hormone or neurotransmitter release, gene expression, cell motility, cell division, and cell death. This gene encodes a T-type, low-voltage activated calcium channel. The T-type channels generate currents that are both transient, owing to fast inactivation, and tiny, owing to small conductance. T-type channels are thought to be involved in pacemaker activity, low-threshold calcium spikes, neuronal oscillations and resonance, and rebound burst firing. Many alternatively spliced transcript variants encoding different isoforms have been described for this gene. [provided by RefSeq, Sep 2011] (NCBI Entrez Gene Database, 8913)

Genes (4):
CACNA1G, IGF2, MLH1, RUNX3
